Organism: Homo sapiens
Source: Enrichr library Rare Diseases GeneRIF ARCHS4 Predictions
Set type: genes associated with a disease
Resource: https://www.ncbi.nlm.nih.gov/gene/about-generif

Genes (200):
ACOD1, ACSL1, ADA2, ADAM8, ADGRE2, ADORA2A, ADPRH, AMPD3, AOAH, AP5B1, APOBR, APOL3, AQP9, ARAP1, ARHGAP30, ARHGAP31, ARID5A, ARRB2, BCL2A1, BCL3, C3AR1, C5AR1, CASP5, CCL3L3, CCR1,
CCR5, CCRL2, CD274, CD4, CD40, CD53, CD68, CD80, CEBPB, CLEC4E, CMPK2, CTSS, CTSZ, CXCL3, CYTH1, CYTH4, DHX58, DRAM1, EFHD2, EHD1, ELF4, ELL, EMILIN2, EPSTI1, FCER1G,
FCGRT, FFAR3, FGR, FMNL1, GBP1, GBP2, GMIP, GPR132, GPR84, GPSM3, GRAMD1A, GRN, HCK, HCLS1, HELZ2, HLA-A, HLA-B, HLA-E, ICAM1, IER3, IFI30, IFI35, IFIH1, IFIT3, IFNGR2,
IL10, IL10RA, IL15RA, IL1B, IL1RN, IL27, IL4R, IRAK2, IRF1, IRF5, IRF7, IRF9, ISG20, ITGAX, LACTB, LAPTM5, LCP1, LCP2, LGALS9, LILRA6, LILRB1, LILRB2, LILRB3, LILRB4, LITAF,
LYN, MAN2B1, MAPKAPK2, MGAT1, MMP19, MOB3C, MSC, MX2, MYO1G, MYO9B, NCF1, NCF1B, NCF1C, NCF2, NEURL3, NFKB1, NFKB2, NFKBIE, NINJ1, NIPAL4, NOD2, NPL, OAS1, OAS2, OASL,
OGFR, OSCAR, PARP10, PARP12, PARP14, PFKFB3, PIK3AP1, PIK3R5, PILRA, PIM3, PLAUR, PLEK, PLEKHO1, PLEKHO2, PML, PPP1R18, PRKCD, PSAP, PTAFR, PTGS2, PTPN1, PTPN6, RASSF5, RELB, RHBDF2,
RHOG, RNF19B, SAMSN1, SBNO2, SECTM1, SIGLEC1, SIGLEC9, SIRPA, SLAMF1, SLAMF7, SLC15A3, SLC2A6, SLC43A2, SMAP2, SOCS1, SOCS3, SOD2, SPHK1, SPI1, SQOR, SRC, STAT5A, STAT6, STX11, STXBP2,
SUSD6, TAP1, TCIRG1, THEMIS2, TICAM1, TLR2, TLR8, TMEM127, TNF, TNFAIP2, TNFAIP8, TNFRSF14, TNFRSF1B, TNIP1, TOM1, TRAF1, TRIM25, TYMP, TYROBP, UNC93B1, VASP, VAV1, WIPF1, ZC3H12A, ZNFX1

Gene list: Juvenile temporal arteritis
